learning disability
Mus musculus, Alliance of Genome Resources disease annotations

A specific developmental disorder that involves difficulty in scholastic skills such as reading, writing, spelling, reasoning, recalling and/or organizing information resulting from the brain's inability to receive and process information.

Identifier: DOID:8927
Synonyms: academic skill disorder; adult learning disorder; adult learning disorders; Developmental Academic Disorder; Developmental Academic Disorders; Developmental Disorders of Scholastic Skills
Parent terms: is a specific developmental disorder; is a communication disorder; is a Neurodevelopmental Disorders
Child terms with annotated genes: Riddle syndrome (1); reading disorder (9); Epilepsy, X-linked, with or without impaired intellectual development and dysmorphic features (1)
Evidence codes: IEA electronic annotation

Associated genes (4):
- Meis2 (Meis homeobox 2): implicated via orthology, IEA based on MEIS2 (Hsa)
- Elavl4 (ELAV like RNA binding protein 4): marker via orthology, IEA based on Elavl4 (Rno)
- Il1rn (interleukin 1 receptor antagonist): implicated via orthology, IEA based on IL1RN (Hsa)
- Ikbkg (inhibitor of kappaB kinase gamma): implicated via orthology, IEA based on IKBKG (Hsa)

Further genes annotated to more specific terms (11):
Cntnap2, Dcdc2a, Dclk1, Dclk2, Dnaaf4, Drd4, Foxp2, Orai1, Rnf168, Stim1, Syn1
